Phenotype: Depressed glabella
Species: Homo sapiens
Database: Human Phenotype Ontology gene annotations
Description: Posterior positioning of the glabella, i.e., of the midline forehead between the supraorbital ridges.
Identifier: HP:0011222
Synonyms: Concave glabella; Deficiency of glabella; Deficient area between the eyebrows; Flat area between the eyebrows; Flat glabella; Hypoplasia of glabella
Parent terms: is a Abnormality of the glabella

Genes with this phenotype in their diseases (1):
- FBN1 (fibrillin 1): Weill-Marchesani syndrome 2, dominant (OMIM:608328, 1/1)
